# pyrimidine nucleoside catabolic process

Organism: Rattus norvegicus
Source: Gene Ontology annotations
Aspect: biological process
Evidence codes: IEA electronic annotation; ISO sequence orthology; ISS sequence or structural similarity

The chemical reactions and pathways resulting in the breakdown of one of a family of organic molecules consisting of a pyrimidine base covalently bonded to a sugar ribose (a ribonucleoside) or deoxyribose (a deoxyribonucleoside).

Genes annotated directly (1):
- Upb1 (beta-ureidopropionase 1): involved in, ISS; IEA; ISO

Further genes annotated to more specific terms (3):
Cda, Upp1, Upp2

Identifier: GO:0046135
Synonyms: pyrimidine nucleoside breakdown; pyrimidine nucleoside catabolism; pyrimidine nucleoside degradation
Parent terms: is a pyrimidine nucleoside metabolic process; is a nucleoside catabolic process; is a pyrimidine-containing compound catabolic process
Child terms with annotated genes: pyrimidine deoxyribonucleoside catabolic process (1); pyrimidine ribonucleoside catabolic process (2)
